Organism: Homo sapiens
Source: Harmonizome dataset WikiPathways Pathways 2024
Set type: pathway
Association: protein-pathway associations from curated pathways
Measurement: association by literature curation

Genes (8):
INSR, TBC1D4, AKT2, IRS1, SLC2A4, MTOR, RPS6KB1, RPS6

Set: Insulin signaling in adipocytes diabetic condition
Link: https://www.wikipathways.org/pathways/WP3635.html
